Disease: morphine dependence
Species: Mus musculus
Database: Alliance of Genome Resources disease annotations
Description: An opiate dependence that involves the continued use of morphine despite despite problems related to use of the substance.
Identifier: DOID:2560
Synonyms: morphine abuse; morphine addiction
Parent terms: is a opiate dependence
Evidence codes: IEA electronic annotation

Associated genes (33):
- Ago2 (argonaute RISC catalytic subunit 2): marker via orthology, IEA based on Ago2 (Rno)
- Nr3c2 (nuclear receptor subfamily 3, group C, member 2): implicated via orthology, IEA based on Nr3c2 (Rno)
- Pomc (pro-opiomelanocortin-alpha): marker via orthology, IEA based on Pomc (Rno)
- Arc (activity regulated cytoskeletal-associated protein): implicated via orthology, IEA based on Arc (Rno)
- Fadd (Fas associated via death domain): implicated via orthology, IEA based on Fadd (Rno)
- Ngf (nerve growth factor): marker via orthology, IEA based on Ngf (Rno)
- Ntrk2 (neurotrophic tyrosine kinase, receptor, type 2): marker via orthology, IEA based on Ntrk2 (Rno)
- Comt (catechol-O-methyltransferase): implicated via orthology, IEA based on COMT (Hsa)
- Adra2a (adrenergic receptor, alpha 2a): marker via orthology, IEA based on Adra2a (Rno)
- Grin1 (glutamate receptor, ionotropic, NMDA1 (zeta 1)): marker via orthology, IEA based on Grin1 (Rno)
- Grin2b (glutamate receptor, ionotropic, NMDA2B (epsilon 2)): marker via orthology, IEA based on Grin2b (Rno)
- Fosb (Fos B proto-oncogene, AP-1 transcription factor subunit): marker via orthology, IEA based on Fosb (Rno)
- Mapk1 (mitogen-activated protein kinase 1): implicated via orthology, IEA based on Mapk1 (Rno)
- Mc4r (melanocortin 4 receptor): marker via orthology, IEA based on Mc4r (Rno)
- Fos (Fos proto-oncogene, AP-1 transcription factor subunit): implicated via orthology, IEA based on Fos (Rno)
- Bcl2 (B cell leukemia/lymphoma 2): marker via orthology, IEA based on Bcl2 (Rno)
- Dlg4 (discs large MAGUK scaffold protein 4): marker via orthology, IEA based on Dlg4 (Rno)
- Drd2 (dopamine receptor D2): marker via orthology, IEA based on Drd2 (Rno)
- Nps (neuropeptide S): implicated via orthology, IEA based on Nps (Rno)
- Creb1 (cAMP responsive element binding protein 1): implicated via orthology, IEA based on Creb1 (Rno)
- Pnoc (prepronociceptin): marker via orthology, IEA based on Pnoc (Rno)
- Gria2 (glutamate receptor, ionotropic, AMPA2 (alpha 2)): implicated via orthology, IEA based on Gria2 (Rno)
- Nr3c1 (nuclear receptor subfamily 3, group C, member 1): implicated via orthology, IEA based on Nr3c1 (Rno)
- Mapk3 (mitogen-activated protein kinase 3): implicated via orthology, IEA based on Mapk3 (Rno)
- Bax (BCL2-associated X protein): implicated via orthology, IEA based on Bax (Rno)
- Gria1 (glutamate receptor, ionotropic, AMPA1 (alpha 1)): implicated via orthology, IEA based on Gria1 (Rno)
- Cartpt (CART prepropeptide): marker via orthology, IEA based on Cartpt (Rno)
- Gad1 (glutamate decarboxylase 1): marker via orthology, IEA based on Gad1 (Rno)
- Dbi (diazepam binding inhibitor): marker via orthology, IEA based on Dbi (Rno)
- Ncam1 (neural cell adhesion molecule 1): marker via orthology, IEA based on Ncam1 (Rno)
- Bdnf (brain derived neurotrophic factor): marker via orthology, IEA based on Bdnf (Rno)
- Npsr1 (neuropeptide S receptor 1): marker via orthology, IEA based on Npsr1 (Rno)
- Pdyn (prodynorphin): marker via orthology, IEA based on Pdyn (Rno)
